Organism: Homo sapiens
Source: DisGeNET, all sources
Class: Mental or Behavioral Dysfunction

Score 0.3 or more (11):
PTEN, SHANK3, DPYD, NRXN1, SETBP1, CNTNAP2, FOXP2, ERF, GRIN2A, KCNA2, BCL11A

Score 0.1 to 0.3 (10):
- TPP1 (tripeptidyl peptidase 1)
- DNM1 (dynamin 1)
- PPP2R5D (protein phosphatase 2 regulatory subunit B'delta)
- SCN1A (sodium voltage-gated channel alpha subunit 1)
- SLC2A1 (solute carrier family 2 member 1)
- XRCC4 (X-ray repair cross complementing 4)
- EMC1 (ER membrane protein complex subunit 1)
- CIZ1 (CDKN1A interacting zinc finger protein 1)
- EMC1-AS1 (EMC1 antisense RNA 1)
- SCN1A-AS1 (SCN1A and SCN9A antisense RNA 1)

Score below 0.1, mostly text-mined (37):
PSD, FOXP1, CSE1L, CTNND1, DYRK1A, ACSL4, BPTF, AFF2, GALT, GAMT, GCH1, GUSB, IGF1R, LETM1, MSD, COXFA4, OPHN1, P4HB, SOX5, CDKL5, NSD2, WNT2, USP7, TUSC3, CND,
BCAR1, MYT1L, ARHGEF9, MED13L, FRRS1L, SETD2, PUS7, ASXL3, GPR63, KLHL32, KANSL1, TMX2-CTNND1

Disease: Speech Delay
UMLS: C0241210
